# meningioma

Organism: Homo sapiens
Source: Harmonizome dataset DISEASES Text-mining Gene-Disease Association Evidence Scores
Set type: disease
Association: gene-disease associations from automated text-mining of biomedical literature
Measurement: association by text-mining

A central nervous system cancer that are manifested in the central nervous system and arise from the arachnoid cap cells of the arachnoid villi in the meninges. (Human Disease Ontology, DOID_3565)

Genes (459):
NF2 PGR RDX EPB41 MSN SST MIB1 EZR CD34 TXNDC16 PCNA TP53 MKI67 GFAP NF1 SMARCB1 PDGFB C1QBP ESR1 ENO2 CDC50B RAD54L DSP MIA2 CDH1
S100A5 SRP72 MN1 RRP36 CD68 SYP TXLNGY IGLC2 WNK2 IGF2BP1 ST6GAL2 EGFR SMUG1 TRAF7 MMP9 IGF1 VEGFA MEN1 IGF2 F8 ARHGAP28 CDC50CP ELOA3BP CDKN2A SIPA1L1
ZAR1 FN1 MMP2 TERT CLDN1 CLDN7 GAS2L1 SCRT1 BIRC5 CD44 IGKV1D-42 AKT1 CKS2 HOXA6 GPM6B RAB36 CYP4F22 SSTR2 ALPL HBA2 HBA1 RSPH14 TMEM97 AR POMC
NAB2 KATNAL2 SLC2A1 MDM2 PDGFRB TIMP3 LUZP4 CASC3 ERBB2 EIF3CL ELOA3P HILPDA CDKN2C FABP3 SPTBN1 CTSD FGF2 PIWIL3 SNED1 IGLC3 ROS1 FHDC1 B3GAT1 TNR ALPG
ALPP PRELP CETN3 P3H4 TNC RICTOR SMARCE1 PDCD10 CDC50A NOTCH1 SEC31A PAK2 SUFU CERT1 CDKN2B TTC28 ZIC5 CTSB FLT1 CCKAR CHGA CCND1 BICRA PTGDS RALGDS
RPL37A NDRG2 EIF3C PRL CTSL ALAD CSTA HSPB1 FAXDC2 MDK LGALS3 SCGN POP4 MCM6 OLIG2 TIMP1 ELOB TLE2 B4GALT5 GRID2IP PTEN GSTT1 GSTT4 MTR PTGS2
RAC3 PLAU EIF1AY RCN2 RAC1 TGFB1 CTSS CSTB CCKBR ST7L PTCH1 PTER GRID1 KARS1 RAC2 LACTB PTN RB1 IL13RA2 SOX6 C1D PITPNB CFH PKP2 PKP1
EWSR1 TOP3A EGFL6 IDH1 TAP1 SPP1 FUT4 SCN10A SSX4B SSX4 UBE2E1 DDX53 TBXT XRCC5 OGA PARVA MCM5 GSTP1 NR3C1 PKLR IGF1R RPS12 ARPP19 FGF1 MVP
GHRH TLE3 STAT3 CRYAB EDNRA FAM107A CADM1 WNT2B DBI KITLG CRLF1 GSC2 VIM PTPRZ1 FMNL3 CASP3 MRPL19 WWOX MTOR ADD2 NKTR CD163 SERPINF1 IPO8 CENPF
NUSAP1 FOXD2 CA9 GHR OTP HOXA3 MAGEA3 POLK S100B LIMA1 PKM FAT3 SEMA3A PGM1 MAP2K1 NES KRT7 CRH SLC6A7 GSTM1 FASN CD79A LRIG3 MYC LRRC4
MIA3 FHOD1 MGMT EIF2B1 NCOA1 XRCC1 MYCL STAM RPS4Y1 LAMB2 PDGFD CTSH ZIC4 SYCP1 SH2D2A ODC1 ZC3H12A LSAMP BCR ITGA3 FGF9 CERS4 FMNL2 TEAD1 CDH2
CALB2 LMO3 BCL2 IFIT3 GALNT1 VIPR1 CHMP2A CTNNB1 TGFB2 EPB41L3 PIGF ST6GAL1 AQP1 SPARC HOXD9 HSD17B1P1 DDX3Y FMNL1 TSC2 DPH1 LAMA4 DIAPH3 MCM7 NRP1 GNAZ
CDK4 IGFBP2 NCAM1 TIMP2 SKP1 MLANA RACGAP1 CERS2 SSTR3 PRMT3 DAAM2 HOXA9 SCG3 GAS2 IGFBP3 WNK3 USP9Y BAX HGS CCK LRIG2 IGFBP6 ERBB4 CETN2 ABCB1
MLPH SFRP1 PIN4 NGF MTHFR DDX3X RAB4A XRCC3 STS NECTIN1 NDRG4 DIAPH2 EMILIN1 BCHE PROM1 MAL2 GSTM3 ZIC3 HRAS TERF1 VWF ADGRB1 STAT6 DLGAP5 ITGAD
FCER1G PIAS2 ALOX5 RPS6KB1 AKR1D1 CXCL12 S100A9 KLF8 MB HGF PLAT PGF NDST1 SETD1A BAP1 PGRMC1 PRKAR1A CALM1 ITGA2 H1-2 LIMK2 VDAC2 ETS1 RXRG ENO1
NGFR PXN MCM4 ZIC1 MXD4 PTPRC NAT1 IL6 LDHC CMAS S100A6 TSPO HES1 FOS PLCG1 ERCC2 CST3 NKX2-1 FEZF1 CDK5R1 ADAM23 YWHAH SSTR1 GPR135 DAAM1
APC F7 ERCC6 TSHB F3 KRT19 MDH2 MDH1 MMP11 PRODH F2 ARPP21 PDPN HEY1 CHL1 S100P NCOA2 ENG GJB2 KLF4 MBP BDNF TRH HAVCR1 CAST
AGO2 LIG3 KRT8 ALK GAPDH TFRC TGFB3 CSH1 MYOD1 CSH2 EPCAM KRT20 GSR LTA CA10 KLK3 DNMT3B TF HIF1A CASP9 INS FGFR2 IFNB1 EPO GCG
NPY CRP PARP1 TTR HLA-C GPX5 GPX4 WT1 GPX1
